# PYGB

Organism: Homo sapiens
Source: Enrichr library BioPlex 2017
Set type: proteins that physically interact with the named protein or belong to its complex
Resource: http://bioplex.hms.harvard.edu/

Genes (12):
BIN3 CD69 CYP1A1 FGB GJB7 HMGN2 NTF3 PMS1 PRKAB2 STBD1 TMA16 ZFP41
